Gene class: Basal body (subcellular location)
Species: Homo sapiens
Database: Human Protein Atlas

Genes (450):
ANXA6, MIB1, MKKS, PRKD3, CCDC81, SRGAP2, ENKD1, CNTROB, EVC, FKBP1C, CEP41, CEP72, MPDZ, CFAP410, ENSG00000272980, NCAPD2, KIFAP3, PPARA, CFAP52, CEP89, SCAPER, IFT43, SSNA1, RPGRIP1L, ANKRD35,
VASH1, LEPR, PDZD7, IFT57, PLXNA1, PKHD1, CCDC74B, CC2D1A, CHRNA3, MAP4, NEFH, LRRN1, CTNND1, SMAD3, VCP, IFT74, TSSK1B, GNAI2, CAMSAP2, PLCG1, KIAA0753, TSC1, UPF3A, PPL, B9D1,
FKBP1B, STIL, CFAP53, MME, PSME3, PIK3R4, OCRL, DYNC2LI1, PDE11A, ZNF287, CFAP298, CSTF2T, RAB8A, CEP20, ACAA2, BRAF, DCTN1, NIN, CDK18, FKBP1A, ENSG00000251569, WDR90, NAA11, NCBP2, RAB11FIP3,
ANO3, RAB6D, ODF2, CXCR2, PRKCZ, TUBB1, NFE2L2, FBXO21, LAS1L, CEP68, TUB, GLIS2, RSPH1, ARL13B, AIDA, MAP1LC3B2, GRIN2B, MAP7D3, TTC21B, GUCA1B, ZNF835, DNAH6, DNAJA4, PDIA6, ALMS1,
ST13, SCLT1, MAPK1, PRKAA2, MNS1, CFAP45, DDX59, SMG7, BUB1B, CCDC50, ADRB2, SNTB2, KIF20B, PRKACB, TUBB2A, EGFR, ARL2, TTC8, FAM184A, UBXN11, FHDC1, ARL3, PDE4C, RUVBL1, PRICKLE1,
BAG2, TRIO, SRGAP3, INSR, ABCC3, ARL2BP, TUBGCP2, TTC6, TTLL6, DLG4, RUNDC3B, IFT52, TP73, CEP350, TULP3, LGR4, KIF17, NHERF1, SEMA4D, GALNT11, PLCB2, HDAC6, DNAH14, IFT22, IFT20,
TBC1D31, SUGCT, PELI1, RAB34, POGZ, PQBP1, FBF1, TDO2, GNAT3, TUBB4B, DVL3, SLAIN2, CFAP70, LRAT, MAL, CEP63, STING1, SKA1, NYAP2, GABBR1, ATG5, CUEDC1, HRAS, ATP2B4, MTR,
CTNNB1, RAB6A, ADRB3, KCNRG, FZD2, SDCCAG8, MAPRE1, TACR1, TAPT1, EPB41L3, ABRAXAS2, TTLL9, CRK, SMG6, CCDC39, DYNC2I2, UXT, TUBB3, LRRK2, TUBB6, TEX9, ACLY, PSMD5, AKT3, CETN3,
TACC3, KIF2A, CIP2A, STXBP1, WASHC5, IDO1, PRPF6, TUBB8, RAB6B, SRGAP2B, CEP44, CCDC74A, PRPS2, AGBL2, MCHR2, CABCOCO1, CDK2, ALPK1, BBIP1, CEP70, CDKN1B, IFT70A, TAF1A, KATNIP, TEX12,
RRM1, KIF6, MAK, CSTPP1, TTLL13, GLI2, C2CD3, AKTIP, MAPKAPK2, CFAP54, CEP43, TUBB4A, TCHP, PELI2, MAP1LC3A, HIPK1, RAB11FIP5, NEK2, BAG5, ADH1A, CAMTA1, ADH1C, SLC1A5, SLC12A2, RSC1A1,
DCC, GIGYF1, CEP131, LRRC46, LRRC34, AGTPBP1, RAB6C, CAMK1G, ABCA13, CCDC88A, RUVBL2, PRKAG1, TUBGCP5, GNAI1, ADGRV1, CEP19, TTBK2, RABL2B, TOM1L2, HAUS7, GNAI3, NUP85, RABL2A, CCNL2, PIBF1,
AKT1, TMEM252, CEP97, DYNC2I1, IQCB1, LRRCC1, POLA2, TEK, INTU, ZFAND2B, CKAP5, AURKA, PCDHB15, IGBP1C, MNMIP1, PJA2, CEP152, CCDC32, PURG, KIF3A, IFT88, PSMC4, CAMK2N2, S100B, ARL16,
ADNP, SMAD7, GLI1, PRKAR2A, PRKACG, CNTRL, CORO2A, IFT81, DIS3L, MPHOSPH9, PIH1D2, PTPN13, C2CD4C, MCM7, TUBB, CC2D2B, KLHL4, MLF1, LANCL1, AGBL5, CREB3, CEP162, ADCY9, GMNN, CYLD,
SMAD6, PTPN23, ODAD4, CLRN1, PDE6B, ADCY3, BAG3, MACF1, RTTN, MARCHF7, CEP170, DNAL1, DZIP1, STK16, ENSG00000280571, PRKAA1, ENSG00000272772, TUBB8B, MAP2K5, MAPK3, RAB11B, MAP2K1, CKAP2, BCL3, SRGAP2C,
CREB1, TCEA2, ADH1B, FFAR4, B9D2, EVC2, UTRN, FSIP2, RFX2, PINLYP, WDR49, ENSG00000285880, NOAZFP, SPICE1, ZMYND10, ATF3, CEP290, SSX2IP, TAGLN2, GTSE1, OPN3, DLG1, CEP250, FGFR1, PRKAR2B,
CDK5RAP2, INVS, MKS1, ARPP19, CAMK1D, CSPP1, RAPGEF4, KMT5B, CCDC14, AXDND1, DCTN2, SATB2, HAUS3, C7orf57, PDE5A, PHLPP2, ENSG00000198211, DNAAF2, WDR83, EXOC6, SMAD4, ZC4H2, IFT140, WDR19, KIFC1,
MYOF, ARL15, MTHFR, IPMK, TGFB1, FAM186B, MAP1LC3B, RILPL1, FAM161A, EXTL1, DNAH2, SYNGAP1, RPAP3, PLCB4, VPS50, SRGAP1, FZD6, IFT70B, GABARAPL1, IGBP1, BBS5, USP4, DNAL4, PPP4R4, DYNLT2B,
SHTN1, SKP1, BMP2, TGFB3, FBXO38, RAB23, CCDC13, RAB11A, TUBB2B, MICAL1, CROCC, DNAAF6, ZSCAN18, DZIP1L, RASA1, CEP192, RABL6, PCM1, LRRC45, KIF11, PRKACA, MYO5A, SGTB, ADAMTS20, LGR5
